malonyl-CoA catabolic process (GO:2001294)
Mus musculus, miEAA, GO Annotations indirect mature

microRNAs (4):
mmu-miR-124-3p mmu-miR-26a-5p mmu-miR-297a-5p mmu-miR-425-5p
